# Abnormal Blood Vessel Physiology MP:0000249

Organism: Mus musculus
Source: Enrichr library MGI Mammalian Phenotype Level 4 2024
Set type: genes associated with a phenotype
Resource: http://www.informatics.jax.org/

Genes (26):
- Tbxa2r (thromboxane A2 receptor)
- Timp3 (tissue inhibitor of metalloproteinase 3)
- Odad2 (outer dynein arm docking complex subunit 2)
- Asic2 (acid-sensing ion channel 2)
- Kl (klotho)
- Smtnl1 (smoothelin-like 1)
- F3 (coagulation factor III, tissue factor)
- Eln (elastin)
- Rgs2 (regulator of G-protein signaling 2)
- Cul3 (cullin 3)
- Fkbpl (FK506 binding protein-like)
- Inf2 (inverted formin, FH2 and WH2 domain containing)
- Nox1 (NADPH oxidase 1)
- Spp1 (secreted phosphoprotein 1)
- Prkg1 (protein kinase, cGMP-dependent, type I)
- Fbln5 (fibulin 5)
- Nos3 (nitric oxide synthase 3, endothelial cell)
- Apoe (apolipoprotein E)
- Smtn (smoothelin)
- Abcc9 (ATP-binding cassette, sub-family C member 9)
- P2rx4 (purinergic receptor P2X, ligand-gated ion channel 4)
- Rcn2 (reticulocalbin 2)
- Smad6 (SMAD family member 6)
- Ptgir (prostaglandin I receptor (IP))
- Elk3 (ETS transcription factor ELK3)
- Gpx3 (glutathione peroxidase 3)
